# G2/M Transition

Organism: Homo sapiens
Source: miEAA, miRPathDB Reactome mature

microRNAs (20):
hsa-miR-100-5p, hsa-miR-16-5p, hsa-miR-186-5p, hsa-miR-18a-5p, hsa-miR-193b-3p, hsa-miR-200c-5p, hsa-miR-208a-3p, hsa-miR-208b-3p, hsa-miR-30c-5p, hsa-miR-324-5p, hsa-miR-331-3p, hsa-miR-365a-3p, hsa-miR-378a-3p, hsa-miR-423-3p, hsa-miR-5003-5p, hsa-miR-550a-3p, hsa-miR-653-5p, hsa-miR-8078, hsa-miR-92a-1-5p, hsa-miR-92a-3p
